# Golgi apparatus

Organism: Drosophila melanogaster
Source: FlyBase phenotype annotations (phenotypic class, or the anatomical structure affected)

Genes whose perturbation gives this phenotype (24):
- Sec23 (Secretory 23): Sec23<9G> (embryonic stage 16) PMID:20520821
- fwd (four wheel drive): fwd<unspecified> PMID:24413170
- Gmap (Golgi microtubule-associated protein): Gmap<EP491> PMID:40037351
- Sec22 (Secretory 22): Sec22<ERM1> (somatic clone) PMID:25670863
- Sec24CD (Secretory 24CD): Sec24CD<IP> (embryonic stage 16) PMID:20520821
- GM130 (Golgi matrix protein 130 kD): GM130<Δ23> PMID:24835455
- Atg1 (Autophagy-related 1): Atg1<25> (third instar larval stage) PMID:21589871
- Ykt6 (YKT6 v-SNARE): Ykt6<C> (germline clone, oogenesis) PMID:34856414
- Xport-A (exit protein of rhodopsin and TRP A): Xport-A<1> PMID:22099462
- Rab6 (Rab6): Rab6<D23D> (germ-line clone) PMID:17329360
- Dlic (Dynein light intermediate chain): Dlic<1157> (somatic clone) PMID:18758451
- ninaE (neither inactivation nor afterpotential E): ninaE<318> PMID:22099462
- Vap33 (VAMP-associated protein 33kDa): Vap33<Δ31> (adult stage, somatic clone) PMID:33548103
- Papss (PAPS synthetase): Papss<2> (embryonic stage) PMID:40985336
- Gos28 (Golgi SNARE, 28 kDa): Gos28<1> PMID:25261468
- Arl1 (ADP ribosylation factor-like 1): Arl1<1> (somatic clone, increased number) PMID:21693198
- EMC3 (ER membrane protein complex subunit 3): EMC3<Δ4> PMID:25715730
- Pi4KIIalpha (Phosphatidylinositol 4-kinase II alpha): Pi4KIIα<unspecified> PMID:24413170
- DCTN1-p150 (Dynactin 1, p150 subunit): DCTN1-p150<Gl-1> PMID:23596322
- Sar1 (Secretion-associated Ras-related 1): Sar1<11-3-63> (somatic clone, cell autonomous) PMID:17719548
- comt (comatose): comt<hs.PP> PMID:11969264
- Yip1d1 (Yip1 domain-containing 1): Yip1d1<1-21> (somatic clone, wandering third instar larval stage) PMID:29769219
- Cnx99A (Calnexin 99A): Cnx99A<1> PMID:16423697
- Yif1 (Yip1-interacting factor 1): Yif1<10-46> (somatic clone, wandering third instar larval stage) PMID:29769219
